# CD8+ Effector Memory T CL0001050

Organism: Homo sapiens
Source: Enrichr library Azimuth Cell Types 2021
Set type: marker genes of a cell type
Resource: https://azimuth.hubmapconsortium.org/

Genes (10):
NKG7, CST7, KLRD1, CD8A, CCL5, TRGC2, GZMH, TRAC, CD8B, GZMK
